Compound: SPERMIDINE
Species: Homo sapiens
Database: DGIdb

Targets (6):
- TXNRD1 (thioredoxin reductase 1): TTD
- THPO (thrombopoietin): DTC
- KCNJ4 (potassium inwardly rectifying channel subfamily J member 4): blocker; GuideToPharmacology
- EHMT2 (euchromatic histone lysine methyltransferase 2): DTC
- CYP1A2 (cytochrome P450 family 1 subfamily A member 2): DTC
- CYP2C9 (cytochrome P450 family 2 subfamily C member 9): DTC
